BCL6B (BCL6B transcription repressor)
Homo sapiens, ChEA3 tissue library, adipose

Content: genes co-expressed with the factor in samples of this tissue

Co-expressed genes (300):
SOX7, ESAM, APLNR, MEOX1, CDH5, ICAM2, SH2D3C, PCDH12, MMRN2, DIPK2B, CLEC14A, ECSCR, NEURL1B, GPIHBP1, EMCN, HSPA12B, SCN4B, EFNA1, ARHGEF15, CA4, ARAP3, CCM2L, PDGFB, COX4I2, RASIP1,
MEOX2, LMO2, S1PR1, GJA4, TCIM, NDRG2, SPNS2, ERG, RAMP2, TIE1, GPRC5B, SNN, AIF1L, ROBO4, PKP1, RAPGEF5, GIMAP8, RGL2, JAM2, TAMALIN, APOL3, FLI1, IL3RA, SCARF1, CD93,
PPP1R13B, PECAM1, CD34, PCDH1, LDB2, C1orf115, ALS2CL, CD40, CD300LG, KL, TAL1, MYCT1, MFNG, CPNE2, GIMAP6, FLT1, AQP1, GIMAP1, HLA-F, GIPC3, NOTCH4, TM4SF18, PRKCH, ADCY4, PALD1,
RAMP3, PLVAP, RHOJ, SV2B, ECRG4, ITPKB, TSPAN18, TRARG1, TINAGL1, PIK3C2B, CYYR1, MYLIP, SHE, NRARP, RBP7, ADGRG1, AVPR2, ABLIM3, SEPTIN4, TNFSF10, ALDH2, DOC2B, SPARCL1, HEY1, ADGRF5,
RAPGEF3, INHBB, MT-ATP6, MCF2L, TSPAN15, TCF15, FOXO4, MT-ND2, RASL12, MCAM, PKN3, BTNL9, EFNB2, PARM1, RALGDS, CAPN11, ANKRD29, CBX7, LHX6, TMIE, MT-CO1, HLA-E, TNN, A2M, TSPAN7,
MGLL, PMEPA1, TRIB2, POPDC2, ARHGAP27, DMTN, RGCC, AFDN, MAOB, MT-ND4, PDE9A, ACKR1, ITM2A, SLC60A1, PRKD2, CLDN5, USHBP1, GNG11, DAB2IP, POU6F1, FXYD6, CALB2, CALM1, EPB41L1, CCL14,
MT-ND6, TNFSF12, TMEM74B, MYOM1, MOB3C, GUCY1B1, CIDEB, GDPD5, MTMR9LP, FGD5, WNT11, ALAD, ZBTB46, PDE2A, HOXB3, KDR, GIMAP5, VEGFB, LEP, PLAAT3, SYNPO, IRX6, MT-CO3, NEIL1, MYZAP,
EHD4, MT-CYB, SCN4A, CRYAB, ENPEP, ELMOD3, VIP, ADCY6, EPHX2, FBXW4, TDRD10, FUT1, PTPRN2, STAT5B, TEK, LFNG, ANO1, OLFM1, KANK3, KCNIP2, PYGL, ADGRL4, VIPR1, TNIP1, ITPRIPL1,
SLC29A1, PIK3R3, ASPNAT, ETS1, HSPA12A, SCNN1B, ENTREP1, RBM6, PHYKPL, JUP, N4BP3, TMEM88, ALDH5A1, DLL1, GNG7, GPR4, LHFPL6, OR51E1, MT-ND1, RBM17, RGS5, CTB-167G5.7, TMEM163, TMEM273, CBLN1,
GLYAT, MT-ND3, RASSF10, AC255361.1, SUN1, LNX1, GDPD3, LRRC55, MAN2A2, PKP4, CLEC1A, PNMA8B, GNAL, HRC, EPAS1, TSPAN12, PRKCD, BCAM, MMP28, C20orf202, MBD2, NMNAT3, INPP5K, CLIC2, CRY2,
SOCS2, AQP7, GPC3, HIGD1B, MMEL1, LPAR6, PTP4A3, MAPT, PGM5, LGI4, HSPB7, FLOT1, CHKB, NOSTRIN, PTPRB, SELENBP1, CCDC88C, STK40, CBFA2T3, RBPMS, SH3GL1P3, ARHGEF7, GATA3, RIPK3, TDRP,
MT-CO2, S100B, ZNF251, RARRES2, BCL2L2, PALMD, TMEM37, ABLIM1, NXF1, FAM107A, TMEM150C, RNF130, KAT2A, SLC25A28, SLC52A3, PHKA2, KAZN, KIF26A, MLLT6, MTUS1, MTARC1, AMY2B, ADPRH, GYG2, MAP4K2
